# PD008796

Organism: Homo sapiens
Source: Probes & Drugs

Targets (17):
- ADRA2A (adrenoceptor alpha 2A): biochemical pActivity 6.51
- ADRA2B (adrenoceptor alpha 2B): biochemical pActivity 6.18
- ADRA2C (adrenoceptor alpha 2C): biochemical pActivity 6.99
- CHRM3 (cholinergic receptor muscarinic 3): biochemical pActivity 6.09
- CPT2 (carnitine palmitoyltransferase 2): biochemical pActivity 5.15
- DRD2 (dopamine receptor D2): biochemical pActivity 5.47
- HTR1A (5-hydroxytryptamine receptor 1A): biochemical pActivity 6.62
- HTR1B (5-hydroxytryptamine receptor 1B): biochemical pActivity 6.98
- HTR1D (5-hydroxytryptamine receptor 1D): biochemical pActivity 7.58
- HTR1E (5-hydroxytryptamine receptor 1E): biochemical pActivity 6.92
- HTR2A (5-hydroxytryptamine receptor 2A): biochemical pActivity 7.47
- HTR2B (5-hydroxytryptamine receptor 2B): biochemical pActivity 7.87
- HTR2C (5-hydroxytryptamine receptor 2C): partial agonist; biochemical pActivity 7.05; cellular pActivity 5.39
- HTR6 (5-hydroxytryptamine receptor 6): biochemical pActivity 6.49
- HTR7 (5-hydroxytryptamine receptor 7): biochemical pActivity 6.68
- NISCH (nischarin): biochemical pActivity 5.67
- TAAR1 (trace amine associated receptor 1): cellular pActivity 5.14
